microRNA set: NELFE
Species: Homo sapiens
Database: miEAA, NPInter mature

microRNAs (5):
hsa-miR-543, hsa-miR-877-3p, hsa-miR-494-3p, hsa-miR-139-3p, hsa-miR-323a-3p
